Organism: Homo sapiens
Source: Harmonizome dataset HMDB Metabolites of Enzymes
Set type: metabolite
Association: protein-metabolite associations by manual literature curation
Measurement: association by literature curation

Genes (34):
APOA1, APOA4, APOA5, APOB, APOC3, APOE, CD36, CEL, CES1, CETP, CPT1A, CPT1B, CPT2, DGAT1, DGAT2, LIPA, LIPC, LIPE, LIPF, LIPG, LPL, MGLL, MOGAT1, MOGAT2, MOGAT3,
MTTP, P4HB, PLB1, PNLIP, PNLIPRP1, PNLIPRP2, PNPLA3, PNPLA4, SLC27A1

Set: TG(20:4(8Z,11Z,14Z,17Z)/18:4(6Z,9Z,12Z,15Z)/20:4(8Z,11Z,14Z,17Z))
Link: http://www.hmdb.ca/metabolites/HMDB55656
